Organism: Rattus norvegicus
Source: Rat Genome Database disease ontology annotations
Evidence codes: ISO sequence orthology

Genes annotated directly (5):
- Mmp9 (matrix metallopeptidase 9): ISO PMID:22459050
- Mtor (mechanistic target of rapamycin kinase): ISO from CTD; ISO from OMIM; ISO from ClinVar PMID:17360675
- Tsc1 (TSC complex subunit 1): ISO from OMIM; ISO from ClinVar PMID:10227394; ISO from CTD PMID:12112044
- Tsc2 (TSC complex subunit 2): ISO from OMIM; ISO from ClinVar PMID:10205261; ISO from CTD PMID:28215400
- Bmp4 (bone morphogenetic protein 4): ISO PMID:22752548

Further genes annotated to more specific terms (1):
Depdc5

Disease: Focal Cortical Dysplasia of Taylor
Identifier: DOID:9008426
Synonyms: CDT; Cortical dysplasia of Taylor; FCDT; FCORD2; Focal cortical dysplasia, type 2; Focal Cortical Dysplasia, Type II
Parent terms: is a epilepsy; is a Malformations of Cortical Development, Group I
Child terms with annotated genes: Focal Cortical Dysplasia of Taylor, Type IIB (1)
